Relations of Homo sapiens EFNB1 in MSigDB transcription factor motif sets, through Pathway Commons

EFNB1 has its expression controlled by BPTF; FOXN1; FOXO4; GATA1; HNF4A; KLF12; LEF1; MAX; MAZ; MYC; NF1; PAX4; PDX1; SP1.